# ISODESMOSINE

Organism: Homo sapiens
Source: DSigDB
Evidence: text mining of abstracts

Genes named with it (1):
- AWAT2 (acyl-CoA wax alcohol acyltransferase 2): PMID 21887606, 23547990, 23727558, 21757624, 22088351, 24395662
